E4F1 (E4F transcription factor 1)
Homo sapiens, ChEA3 tissue library, muscle

Content: genes co-expressed with the factor in samples of this tissue

Co-expressed genes (300):
TBL3 CEP131 SCRIB CTB-50L17.10 TRMT2A FZR1 WDR24 NUBP2 ABHD17A ZNF205 NAPRT IRF2BP1 CTBP1 POLRMT USP20 ZNF316 PPP1R37 ATAD3A TSSC4 ESS2 ZNF282 TYK2 DDX54 XAB2 MBD3
DUS1L ANAPC2 MUS81 MED16 RAB40C PRPF31 ANTKMT INTS1 ZNF444 MAD1L1 AXIN1 GPS1 SELENOO TAF6L LRRC14 SBF1 ACAP3 TRMT1 PEX14 THOP1 ZBTB17 CXXC1 TAOK2 NELFB YJU2B
ZFTRAF1 OGFOD2 RBM42 SCYL1 TRABD PHRF1 ARL6IP4 STUB1 PNKP TELO2 TIGD5 CDC34 FLYWCH1 CCDC22 PIAS4 INPP5E RNF126 UBE2J2 KLC2 PKN1 FLYWCH2 GLI4 DCAF15 STK11 HSPBP1
TAB1 TBC1D10B TUBGCP2 DHX38 FBXL15 PPP6R1 TMEM161A TEPSIN ZNF787 NOC2L ZBTB45 ZNF446 CLCN7 CLASRP SART1 SHARPIN CAPN15 NR2F6 UPF1 TP53I13 LONP1 NFKBIL1 MIIP TOP3B CTU2
LRCH4 TMUB1 ADRM1 CSNK1G2 SCAF1 VPS51 EDC4 PRPF6 DEF8 INO80E POMT1 ZNF777 TSNARE1 ABCD1 SYMPK CFAP410 RNF166 DAPK3 RPS6KB2 MLST8 GMEB2 ENTPD6 GTF3C5 EVI5L ARMC5
PELP1 MBD1 SLX9 BOP1 EGLN2 PNPLA6 KIAA2013 NUDT22 SSNA1 DUS3L STARD3 RBM10 TSC2 TECPR1 FKBP8 DNM2 UBALD1 TSR3 IL17RC C8orf82 MAP2K2 BRAT1 TARBP2 DDX49 HDAC10
INTS11 ATG2A TPRN TRIM3 FAM234A NOC4L TUT1 DOHH RRP1 RHBDD3 ABCB8 GIGYF1 SLX1A SNAPC4 PEX16 MRPL28 TMEM259 PEX10 ZNHIT2 PAF1 WASH3P GFER VPS16 NT5C MIGA2
CHMP1A PPP1R16A SLC66A2 ZSWIM9 RECQL5 AMDHD2 MIB2 ZC3H3 GIT1 WDR81 LRP3 PTOV1 JMJD4 ATG4B RFNG ZNF775 RABL6 THAP3 TMEM250 NME3 BAP1 NEURL4 FO538757.1 WDR13 HIP1R
VPS9D1 PIGQ ZSWIM8 RPUSD1 ADCK5 CLTB PIN1 RHOT2 SGTA GNA11 MYBBP1A REXO1 TMEM175 POLG BRPF1 AAMP CCDC106 LRWD1 HGS TMEM86B PSMD3 PUF60 THAP7 CENPB SGSM3
FARSA EPN1 PLEKHM2 CDC37 SAC3D1 MZT2B SLC33A2 MRPL4 PIH1D1 OGFOD3 FBF1 SPPL2B MEPCE PTDSS2 PELI3 MON1A PPP6R2 MROH1 RNF31 LZTR1 TPGS1 HSF1 RUVBL2 WASHC1 TAF1C
INTS15 ZNF653 NSUN5 UBE2M BTBD2 ZNF598 PPP1R35 ARRDC1 DHX16 CCDC124 SH3GLB2 HGH1 SCAP FBRS ZNF579 ENKD1 CROCC TMEM129 AUP1 GTPBP6 WDR18 OGFR EIF2B4 ELAC2 VPS18
SARS2 SPATA20 MAN2C1 PPP5C TMED1 PAGR1 CHMP6 APEH STK11IP RAB1B RNPEPL1 ARMC6 ZFYVE19 MOB2 RRP9 FIZ1 ABHD8 PPP2R1A SCRN2 INTS5 FPGS VAC14 MAP1S KLHL22 FBRSL1
